# primary autosomal recessive microcephaly 28

Organism: Homo sapiens
Source: Alliance of Genome Resources disease annotations
Evidence codes: IAGP association of genotype and phenotype

A primary autosomal recessive microcephaly that is characterized by reduced head size (down to -8 SD) and variably impaired intellectual development apparent from early childhood and that has material basis in homozygous mutation in the RRP7A gene on chromosome 22q13.

Associated genes (1):
- RRP7A (ribosomal RNA processing 7 homolog A): implicated, IAGP

Identifier: DOID:0051039
Synonyms: MCPH28
Parent terms: is a autosomal recessive primary microcephaly
